GO term: positive regulation of cholesterol metabolic process
Species: Bos taurus
Database: Gene Ontology annotations
Description: Any process that increases the rate, frequency, or extent of cholesterol metabolism, the chemical reactions and pathways involving cholesterol, cholest-5-en-3 beta-ol, the principal sterol of vertebrates and the precursor of many steroids, including bile acids and steroid hormones.
Identifier: GO:0090205
Parent terms: is a positive regulation of steroid metabolic process; is a positive regulation of small molecule metabolic process; is a regulation of cholesterol metabolic process
Regulates: positively regulates cholesterol metabolic process
Child terms with annotated genes: positive regulation of cholesterol biosynthetic process (9)
Aspect: biological process
Evidence codes: IEA electronic annotation

Genes annotated directly (2):
- APOE (apolipoprotein E): involved in, IEA
- APOA1 (apolipoprotein A1): involved in, IEA

Further genes annotated to more specific terms (9):
- FGF1 (fibroblast growth factor 1)
- GH1 (growth hormone 1)
- GNAI1 (G protein subunit alpha i1)
- MBTPS2 (membrane bound transcription factor peptidase, site 2)
- PAQR3 (progestin and adipoQ receptor family member 3)
- PRKACA (protein kinase cAMP-activated catalytic subunit alpha)
- SCAP (SREBF chaperone)
- SREBF1 (sterol regulatory element binding transcription factor 1)
- SREBF2 (sterol regulatory element binding transcription factor 2)
